Transcription factor: IRX3 (iroquois homeobox 3)
Species: Homo sapiens
Database: ChEA3 tissue library, all tissues
Content: genes co-expressed with the factor in samples of this tissue

Co-expressed genes (300):
IRX1, IRX5, DGKZP1, PEA15, RHOT1P1, GIGYF2, IRX2-DT, PATL1, RP11-318A15.7, ALLC, CYP21A2, GATA3, CTD-2218G20.1, KRABD3, AC005086.2, RPS15AP18, NUS1P2, KLHL17, DMAC1P1, DUSP16, RGL2, RNF126, SPDEF, ZFPM1, NPAS3,
PARD3B, EPN3, CCDC160, GTF2IP5, KRR1P1, RBMX2, HID1, ALDH3B2, CDKN1A, TOP1, ENKUR, RHOT1P3, AC068657.2, ADAM20, ESR1, AKT1, NRBF2P4, ESRP2, NHSL3, BICDL2, ANKRD13B, RP11-213G2.3, FOXP4, UBE2Q1, CNOT3,
SLC2A4RG, TBC1D16, CELSR1, DDR1, PWWP2B, CASKIN2, NHERF2, PLXNB2, PPDPF, CHRNA7, SOX3, PPP1R16A, PRRC2C, BCAM, UBE2Q2P2, STARD10, FOXA1, XBP1, RPL12P20, PTPRF, BCAS3, LLGL2, RHPN1, SCRIB, APH1A,
ZBTB42, SACK1H, IRX2, PLEKHS1, ANKRD11, SPECC1L, ACR, PIP4P1, AL022397.1, HSPB1, BRF1, MLPH, CITED4, HOXC13, DALRD3, EFHD1, RP11-569D9.5, NEXN, CCDC78, RNF185, ERF, TAF10, CDS1, CAMSAP3, CRIP2,
CYB561, ARHGAP39, ARVCF, CEP170B, ATRX, EEF1A1P41, EVPL, CACNB3, TNRC18, PROM2, CDC42BPG, VEGFB, SCGB3A1, GRHL2, HMGB1P11, CNOT12, MUC1, MEX3A, DTX4, CLDN4, RP11-283C24.2, TMEM132A, TJP3, CD81, LGI2,
JUP, ZNF768, ATP2C2, CASZ1, ZNF687, NACC2, RPL17P1, MTA1, TBC1D9, RNF187, RBBP8NL, CREB3L4, SEMA3F, SSH3, SREBF1, PIK3R2, DNALI1, NOTCH3, HOXC11, MAGEF1, SEMA4C, CRACR2B, MROH1, ZNF219, TMC4,
SPPL2B, ARHGEF10L, CZIB, MIDN, VWA1, CYP4B1, RTN4RL1, SLC25A29, HDGF, REPIN1, CSNK1E, ERBB3, EPHB3, CENPB, OBSL1, SMARCD2, PLXNB1, KRT8, NHERF1, CIMIP1, RPL17P37, FOXJ1, LRRC46, TPCN2, JMJD8,
MSRB2, MGRN1, RP11-543B16.1, GAS2L2, CBX8, ARL8A, SH3GLB2, CCDC17, CLDN3, MYO5C, TFAP2B, TXLNG, FAM193A, ATN1, IGSF3, RHOV, PPP1R13L, TMEM94, WDR38, IFT140, LDLRAD1, PPP1R26, CUEDC1, CBX4, TACSTD2,
PSMD8, PAK4, NECAB3, MXD4, GIPC1, ELF3, E2F6, TPPP3, LZTS2, VPS37C, EPS8L1, PTCHD3P2, JPT2, SLC25A10, FBRSL1, TSC2, LMF2, CFAP44, SCAF1, LRRC23, CDHR3, GNB2, SCGB1A1, FLYWCH1, CD164L2,
CX3CL1, CROCC, TRIM37, CFAP157, RHOXF1P3, SLX4, MAP3K6, SMAD1, NUMA1, RHBDF1, MBTPS1, TFAP2A, RAB1B, ZNF579, LRRC45, CFAP65, WASHC5, WFDC2, TUBB4B, PRSS22, DCDC2B, NDUFAB1P1, HOXC6, WWC1, ID2,
ADAM15, CORO1B, RP11-40A7.2, RP11-20O24.4, CR392000.1, KIAA2013, CXCL17, TEKT1, RAB25, INPPL1, LRRC43, C1orf87, FAAP100, RP11-543P15.1, C8orf82, FAM216B, CAPS, NECTIN4, RPL39P34, SPATA18, SLC9A1, WDR90, AGR3, LRRC10B, TLE2,
UBXN10, AQP3, DLST, BBS5, CIBAR2, DRC4, RP11-467J12.4, JAG2, CYP2F1, RSPH1, EPN1, MAPK15, DVL1, SIX5, TMEM8B, ADCY6, CLIC6, NPDC1, SLC27A1, SOX1, EMP2, PKP3, C11orf16, SNTN, PLCG1
